# Autosomal dominant preaxial polydactyly-upperback hypertrichosis syndrome

Organism: Homo sapiens
Source: Orphanet rare diseases and associated genes

A rare genetic syndrome with limb malformations as a major feature characterized by preaxial polydactyly of the hands and feet with variable phenotypic expressivity in combination with hypertrichosis extending from the posterior hairline to the middle of the back. Reported limb malformations include triphalangeal thumbs, duplicated thumbs, preaxial extra ray, and syndactyly between digits I and II in the hands, and large or duplicated hallux and syndactyly between toes I and II in the feet.

Associated genes (1):
- SHH (sonic hedgehog signaling molecule): disease-causing germline mutation(s), PMID:25782671

Identifier: ORPHA:476119
Parent terms: is a Syndrome with limb duplication, polydactyly, syndactyly, and/or hyperphalangy; is a Rare disorder with hypertrichosis
